OXYMETAZOLINE HYDROCHLORIDE
Homo sapiens, Harmonizome dataset DGIdb Drug Targets 2026

Link: https://dgidb.org/results?searchType=drug&searchTerms=OXYMETAZOLINE HYDROCHLORIDE
Set type: drug
Association: protein-drug associations by data aggregation and curation
Measurement: association by data aggregation

Genes (14):
- ADRA2A (adrenoceptor alpha 2A)
- ADRA1A (adrenoceptor alpha 1A)
- ADRA2B (adrenoceptor alpha 2B)
- ADRA1B (adrenoceptor alpha 1B)
- ADRA1D (adrenoceptor alpha 1D)
- ADRA2C (adrenoceptor alpha 2C)
- G6PD (glucose-6-phosphate dehydrogenase)
- HTR1D (5-hydroxytryptamine receptor 1D)
- HTR1B (5-hydroxytryptamine receptor 1B)
- HTR1A (5-hydroxytryptamine receptor 1A)
- HTR2C (5-hydroxytryptamine receptor 2C)
- KCNH2 (potassium voltage-gated channel subfamily H member 2)
- CYP2D6 (cytochrome P450 family 2 subfamily D member 6 (gene/pseudogene))
- CYP3A4 (cytochrome P450 family 3 subfamily A member 4)
